# Stem cell, Undefined

Organism: Homo sapiens
Source: CellMarker 2.0
Tissue: Undefined
Condition: normal

Marker genes (10):
- POU5F1 (POU class 5 homeobox 1): reported as OCT4; review (PMID 34026448)
- KIT (KIT proto-oncogene, receptor tyrosine kinase): reported as CD117; company (PMID )
- SOX2 (SRY-box transcription factor 2): experiment (PMID 31431722)
- LGR5 (leucine rich repeat containing G protein-coupled receptor 5): experiment (PMID 27704362)
- CD164 (CD164 molecule): company (PMID )
- EPHB2 (EPH receptor B2): experiment (PMID 30792186)
- PTK7 (protein tyrosine kinase 7 (inactive)): experiment (PMID 30792186)
- CD34 (CD34 molecule): company (PMID )
- PROM1 (prominin 1): reported as CD133; experiment (PMID 34789545)
- ALDN1: review (PMID 33243986)

Cell Ontology: CL:0000034
Papers: Isolation and Culture of Adult Intestinal, Gastric, and Liver Organoids for Cre-recombinase-Mediated Gene Deletion. Methods in molecular biology (Clifton, N.J.) 2016 (PMID 27704362) | Human colon organoids reveal distinct physiologic and oncogenic Wnt responses. The Journal of experimental medicine 2019 (PMID 30792186) | Deconstructing Stepwise Fate Conversion of Human Fibroblasts to Neurons by MicroRNAs. Nature immunology 2019 (PMID 31431722) | Head and neck squamous cell carcinoma. Nature reviews. Disease primers 2020 (PMID 33243986) | The Dynamic Counterbalance of RAC1-YAP/OB-Cadherin Coordinates Tissue Spreading with Stem Cell Fate Patterning. Advanced science (Weinheim, Baden-Wurttemberg, Germany) 2021 (PMID 34026448) | Regrow or Repair: An Update on Potential Regenerative Therapies for the Kidney. Journal of the American Society of Nephrology : JASN 2021 (PMID 34789545)
